Transcription factor: CEBPD (CCAAT enhancer binding protein delta)
Species: Homo sapiens
Database: ChEA3 tissue library, liver
Content: genes co-expressed with the factor in samples of this tissue

Co-expressed genes (300):
JUND PNRC1 GADD45B CXCL2 TPGS1 JUNB GADD45G CSRNP1 BCL3 CEBPB TMEM238 ZFP36 C8orf82 ID2 SPATA2L SPSB3 CITED4 PXDC1 MED30 SPIDR NFIL3 CXCL14 ENDOG HES1 CTU1
FBXW5 TMEM259 DNAJC17 DUS3L SCAND1 NAPRT TUSC1 CDC34 DLK1 CIMAP1B THAP7 RPL35AP32 IER2 TP53I13 SOCS3 MMP23A RP11-69I13.1 BTBD17 RP11-325P15.2 ANKRD36P1 CDK9 RP11-404F10.6 PRAC2 FAM133DP MATN2
IGFBP2 TRIR CHRDL2 CXXC5 RGS14 ARID5A MAFF RP1-161N10.1 SOCS1 ECI1 RPS15AP32 RASL10A RP11-119H12.5 PROK1 RPL36P1 RP4-799G3.1 CSRP2 LUM LYSMD2 MACROD1 REX1BD FBXL6 SPRR2E PIM3 UBALD1
CD14 SERTAD1 RBP4 RP11-812D23.1 RAB11B IFITM1 TCIRG1 RILP RP11-25D10.2 RHOB IRF8 TMEM175 CIB4 A1BG TMEM190 DUS1L SINHCAFP3 SAPCD2P3 RAB20 CCDC184 RP11-151G12.2 TSSC4 ZC3H12A RP11-411B10.8 PRR18
DIRC1 RNF126 SELENOM PLEKHF1 TMUB1 TYMP WFDC10B PYDC1 NFKBIA RP11-536C10.14 SELENOH ARL4D TMEM176A DPP7 ABHD17A OSTN YJU2B EGR2 CILP2 ARC SLC25A18 FBXL15 LRP3 MT1JP RP11-318K12.3
PMP22 LRRC24 SELENOO TAMALIN SERPINE2 IRF7 RP11-252P18.1 RP11-640B6.1 ELL LINC02572 IL15RA APOE AC074367.1 OR10A2 METRN IFFO1 ZNF837 NPY OR4A49P FAM174A MIB2 DGCR6L GRK2 ERN1 PER1
DDTL CREM FOXA2 SSBP4 PROSER2 SIVA1 TOM1 GLTPD2 SYBU DUSP1 RP13-565O16.2 GSDMD GARIN4 TGFBR3 NCALD FAM89B FAM50B SH3TC1 HGFAC KANK3 PPP1R35 LOC440461 ICAM3 LRRC75B SRSF7
COX7A2P2 FGF23 LPAR4 NSMCE3 ALKBH7 CCL7 HEXD PLIN2 CPTP INAFM1 FKBP7 SOX18 BAMBI IL1RN ETS2 GNPTG PLIN5 ADRB2 FPGS FES EVA1A MAP1LC3A CCS MT2A JUN
FAM20A DNLZ CALML5 FCGRT CH17-140K24.8 OR7E66P APOC1P1 RP11-91P24.3 CRYAB STARD10 CCM2 GPBAR1 TNFRSF1B GAMT SHARPIN MRPL55 SIPA1 MRPL2 CCDC106 NFKBIB RASD1 PARP10 IGFBP1 ABT1 TCIM
FNDC4 AURKAIP1 ATP5F1D ASPDH IGFLR1 TSC22D3 HPN SELENOK KCNH4 TRAPPC5 LMF1 KLF6 PAXX CTD-3145H4.1 TNFSF12 SPON2 ZFP36L2 IL33R TAFAZZIN YPEL3 DCPS WNT11 RALGDS IFT43 LRRC69
SLX1A ANTKMT ZC3H3 PROC OGFR UBBP3 UBE2QL1 SAP25 SLC25A28 ASS1P6 TTC36 COLEC11 HYPK NR1H2 IRS2 DEPP1 RNPEPL1 AP000344.4 CHKB EFNA1 ISOC2 MAGIX SMAP2 MRPL41 CCDC152
IL18R1 NPW ZNF513 SH2D3C NFKBIZ PRRG3 ZPR1 B3GALT6 H3-3B MAP3K8 APOA1 TSR3 TAF6L IER5L TLE1 NAGLU ADAMTS1 FBXO47 PDXP MTHFS SHFL LRRC37A7P FBXW4P1 RP11-38O23.4 RNF166
